Organism: Gallus gallus
Source: Gene Ontology annotations
Aspect: biological process
Evidence codes: IBA biological aspect of ancestor; IEA electronic annotation

Genes annotated directly (4):
- SLC11A1 (solute carrier family 11 member 1): involved in, IBA
- SLC30A10 (solute carrier family 30 member 10): involved in, IEA
- SLC11A2 (solute carrier family 11 member 2): involved in, IBA
- SLC39A8 (solute carrier family 39 member 8): involved in, IEA

GO term: intracellular manganese ion homeostasis
A homeostatic process involved in the maintenance of a steady state level of manganese ions within a cell.
Identifier: GO:0030026
Synonyms: cellular manganese ion homeostasis
Parent terms: is a intracellular monoatomic cation homeostasis; is a manganese ion homeostasis
